Disease: retinitis pigmentosa 81
Species: Homo sapiens
Database: Alliance of Genome Resources disease annotations
Description: A retinitis pigmentosa that has material basis in homozygous mutation in the IFT43 gene on chromosome 14q24.
Identifier: DOID:0080292
Synonyms: RP81
Parent terms: is a autosomal recessive disease; is a retinitis pigmentosa
Evidence codes: IAGP association of genotype and phenotype

Associated genes (1):
- IFT43 (intraflagellar transport 43): implicated, IAGP
